Set: PMC7322352 F5
Species: Homo sapiens
Database: Enrichr library PFOCR Pathways 2023
Study: PMC7322352
Set type: genes read from a pathway figure of a published paper
Resource: https://pfocr.wikipathways.org/

Genes (45):
- ELK1 (ETS transcription factor ELK1)
- FLNC (filamin C)
- DOCK1 (dedicator of cytokinesis 1)
- STAT1 (signal transducer and activator of transcription 1)
- ATF1-PS
- ARRB1 (arrestin beta 1)
- NFATC1 (nuclear factor of activated T cells 1)
- MPL (MPL proto-oncogene, thrombopoietin receptor)
- PPM1A (protein phosphatase, Mg2+/Mn2+ dependent 1A)
- BRAF (B-Raf proto-oncogene, serine/threonine kinase)
- PRKACB (protein kinase cAMP-activated catalytic subunit beta)
- VRK2 (VRK serine/threonine kinase 2)
- NF1 (neurofibromin 1)
- DUSP16 (dual specificity phosphatase 16)
- PPP3CB (protein phosphatase 3 catalytic subunit beta)
- MAP3K7 (mitogen-activated protein kinase kinase kinase 7)
- RASGRF1 (Ras protein specific guanine nucleotide releasing factor 1)
- PDGFRA (platelet derived growth factor receptor alpha)
- MYC (MYC proto-oncogene, bHLH transcription factor)
- PXN (paxillin)
- RAC1 (Rac family small GTPase 1)
- ILK (integrin linked kinase)
- IRAK1 (interleukin 1 receptor associated kinase 1)
- IGF1 (insulin like growth factor 1)
- MOS (MOS proto-oncogene, serine/threonine kinase)
- FOS (Fos proto-oncogene, AP-1 transcription factor subunit)
- ATF1 (activating transcription factor 1)
- TGFB1 (transforming growth factor beta 1)
- STAT3 (signal transducer and activator of transcription 3)
- HGF (hepatocyte growth factor)
- CRK (CRK proto-oncogene, adaptor protein)
- TGFBR2 (transforming growth factor beta receptor 2)
- MAPK13 (mitogen-activated protein kinase 13)
- STMN1 (stathmin 1)
- DUSP1 (dual specificity phosphatase 1)
- SRC (SRC proto-oncogene, non-receptor tyrosine kinase)
- BAD (BCL2 associated agonist of cell death)
- RELA (RELA proto-oncogene, NF-kB subunit)
- EIF4E (eukaryotic translation initiation factor 4E)
- ANGPT1 (angiopoietin 1)
- FYN (FYN proto-oncogene, Src family tyrosine kinase)
- SRF (serum response factor)
- ARAF (A-Raf proto-oncogene, serine/threonine kinase)
- GRB2 (growth factor receptor bound protein 2)
- CACNA2D1 (calcium voltage-gated channel auxiliary subunit alpha2delta 1)
